microRNA set: spermidine binding (GO:0019809)
Species: Homo sapiens
Database: miEAA, GO Annotations indirect mature

microRNAs (10):
- hsa-miR-100-5p
- hsa-miR-107
- hsa-miR-1244
- hsa-miR-186-5p
- hsa-miR-335-5p
- hsa-miR-4477a
- hsa-miR-455-3p
- hsa-miR-551b-5p
- hsa-miR-652-3p
- hsa-miR-744-5p
